Kinase: PIM2 (Pim-2 proto-oncogene, serine/threonine kinase)
Species: Homo sapiens
Database: KEA3, HIPPIE library
Content: binding partners from HIPPIE

Interacting proteins (23):
ATXN1, BAD, CLK4, CUTC, DAPK1, FBXO7, GPKOW, GSK3B, HNRNPH3, HSP90AA1, HSP90AB1, IKBKG, MDM2, NDUFB8, NUP98, PPIL2, PRCC, RPL21, SOCS1, TIMM13, TOE1, TRIM14, ZNF821
